Phenotype: ventral spinal cord interneuron differentiation
Species: Danio rerio
Database: ZFIN single-gene phenotypes, by affected structure or process
Description: The process in which neuroepithelial cells in the neural tube acquire specialized structural and/or functional features of ventral spinal cord interneurons. Ventral spinal cord interneurons are cells located in the ventral portion of the spinal cord that transmit signals between sensory and motor neurons and are required for reflexive responses. Differentiation includes the processes involved in commitment of a cell to a specific fate.
Identifier: GO:0021514
Parent terms: is a cell differentiation in spinal cord; is a central nervous system neuron differentiation; part of ventral spinal cord development
Child terms with annotated genes: ventral spinal cord interneuron fate commitment (4)
Aspect: biological process

Genes whose perturbation gives this phenotype (8):
- fmr1 (fragile X messenger ribonucleoprotein 1): (decreased process quality) fmr1<hu2787/hu2787>; ml2Tg/ml2Tg ZDB-PUB-221122-14
- gata2a (GATA binding protein 2a): (disrupted) WT + MO1-gata2a ZDB-PUB-100719-30
- gata3 (GATA binding protein 3): (disrupted) WT + MO1-gata3 ZDB-PUB-100719-30
- mib1 (MIB E3 ubiquitin protein ligase 1): (disrupted) mib1<ta52b/ta52b> ZDB-PUB-080825-21; (disrupted) mib1<ta52b/ta52b>; vu12Tg ZDB-PUB-070504-3
- nkx2-9 (NK2 homeobox 9): (disrupted) WT + MO1-nkx2.9 ZDB-PUB-100719-30
- olig2 (oligodendrocyte lineage transcription factor 2): (disrupted) WT + MO5-olig2 ZDB-PUB-100719-30
- sulf1 (sulfatase 1): (decreased occurrence) sulf1<sa199/+> ZDB-PUB-140403-4; (decreased occurrence) sulf1<sa199/sa199> ZDB-PUB-140403-4; (decreased occurrence) WT + MO5-sulf1 ZDB-PUB-140403-4
- tal2 (T-cell acute lymphocytic leukemia 2): (disrupted) WT + MO1-tal2 ZDB-PUB-100719-30

Further genes annotated to more specific terms (3):
evx1, evx2, prdm12b
